Disease: autosomal recessive nonsyndromic deafness 106
Species: Xenopus tropicalis
Database: Alliance of Genome Resources disease annotations
Description: An autosomal recessive nonsyndromic deafness that has material basis in homozygous mutation in the EPS8L2 gene on chromosome 11p15.
Identifier: DOID:0080261
Synonyms: autosomal recessive deafness 106; DFNB106; EPS8L2-related condition; EPS8L2-related disorders; hearing loss, autosomal recessive 106
Parent terms: is a autosomal recessive nonsyndromic deafness
Evidence codes: IEA electronic annotation

Associated genes (1):
- eps8l2 (EPS8-like 2): implicated via orthology, IEA based on EPS8L2 (Hsa)
